# protein-glutamine gamma-glutamyltransferase activity

Organism: Pseudomonas aeruginosa PAO1
Source: Gene Ontology annotations
Aspect: molecular function
Evidence codes: IBA biological aspect of ancestor; IDA direct assay; IEA electronic annotation

Catalysis of the reaction: L-glutaminyl-[protein] + L-lysyl-[protein] = [protein]-L-lysyl-N(6)-5-L-glutamyl-[protein] + NH4+. This reaction is the formation of the N6-(L-isoglutamyl)-L-lysine isopeptide, resulting in cross-linking polypeptide chains; the gamma-carboxamide groups of peptidyl-glutamine residues act as acyl donors, and the 6-amino-groups of peptidyl-lysine residues act as acceptors, to give intra- and intermolecular N6-(5-glutamyl)lysine cross-links.

Genes annotated directly (1):
- PA2873 (protein-glutamine gamma-glutamyltransferase): enables, IDA PMID:23209712; IEA; IBA

Identifier: GO:0003810
Synonyms: fibrinoligase activity; TGase activity; transglutaminase activity
Parent terms: is a aminoacyltransferase activity; is a catalytic activity, acting on a protein
